Organism: Homo sapiens
Source: Enrichr library Rare Diseases AutoRIF Gene Lists
Set type: genes associated with a disease
Resource: https://amp.pharm.mssm.edu/geneshot/

Genes (148):
STAT3 MYC PDGFRB JAK2 EPOR FOS MLLT3 AGA MRTFB LAT EPO CDKN2A CD38 BCR CXCL12 LIF SKI CD36 TG MECOM GATA1 MAG RUNX1 CD9 FAS
MPL RBM15 CD5 NUP98 EFS TYK2 DYRK1A MN1 ETS2 MYB SMC3 MAL GLIS2 GAN CXCR4 NIPBL GATA2 SP1 TGFB1 EIF4E FLI1 CA2 SRC JUNB ARHGEF1
CBL SYK RHOA CASP3 NRM CDKN1A SOCS1 KDM1A PTS ZFPM1 C2 FGF2 COIL SCT VWF RHO CD4 CD79A PF4 EXT1 VAV1 THBS1 CSF3R CEBPA CD33
NFE2 KIT INS GALE C3 CD14 WT1 CASP9 RB1 EGR1 GPI CD79B PTPN11 KMT2A ABL1 KDM5A RAC2 CD7 FUS CD2 SPEN ATM PML CD22 RUNX1T1
PRAME HP SHC1 EZH2 TF F3 MLN CBFA2T3 ETV6 INPPL1 AURKA GRB2 TAL1 TNF IL21R TYR PI3 MOK HLA-DRB1 IL11 TPO BCL2 STAT1 CD19 GFI1
BACH1 TP53 SRF CD34 PTEN PBX1 NPM1 MPO MLLT10 CDKN2C ERG GFI1B BAX REN HRAS APC FLT3 MMP9 HLA-B JAK3 MRTFA BAD JAK1

Set: Acute megakaryoblastic leukemia
